Organism: Gallus gallus
Source: Gene Ontology annotations
Aspect: biological process
Evidence codes: IEA electronic annotation; IMP mutant phenotype

Genes annotated directly (1):
- MUSTN1 (musculoskeletal, embryonic nuclear protein 1): involved in, IMP PMID:34536390

Genes annotated directly: involved in, IEA (4):
MYLK2, MSTN, MEGF10, PAX7

GO term: skeletal muscle satellite cell differentiation
The process in which a relatively unspecialized cell acquires specialized features of a satellite cell.
Identifier: GO:0014816
Parent terms: is a skeletal muscle cell differentiation
